Organism: Candida albicans SC5314
Source: Candida Genome Database phenotype annotations

Genes whose perturbation gives this phenotype (1):
- ALO1 (D-arabinono-1,4-lactone oxidase): overexpression, aneuploid, classical genetics, decreased lag phase in presence of cyanide; increased respiration and AOX protein abundance PMID:18282465; null, homozygous diploid, classical genetics, decreased respiration and increased lag phase in presence of cyanide, indicating defect in AOX-media PMID:18282465

Phenotype: respiratory growth: abnormal
Growth while utilizing a nonfermentable carbon source.
